Relations of Homo sapiens FBXO39 in curated interaction databases, through Pathway Commons

FBXO39 interacts with MEOX2 (BioGRID) [PMID 32296183]; PRC1 (BioGRID) [PMID 31586073]; PRKN (BioGRID) [PMID 35256949].
FBXO39 is in a complex with CUL1 (IntAct) [PMID 14681455, 15520277, 34445249]; RBX1 (IntAct) [PMID 14681455, 15520277, 34445249]; SKP1 (IntAct) [PMID 14681455, 15520277, 34445249].